# ZNF275 (zinc finger protein 275)

Organism: Homo sapiens
Source: ChEA3 tissue library, pancreas
Content: genes co-expressed with the factor in samples of this tissue

Co-expressed genes (300):
MEF2A, LATS1, TOX, IDS, FAM167A, ZNF280B, VEZF1, TMOD1, BRAF, WAC, ARMCX4, RPRD2, RNF150, CLIP3, KCND3, CREB3L2, ATXN7, ELL2, GPR75, CNOT4, SEC24D, CRTC3, TRIM33, BCL9, TAB2,
NMNAT2, MAMLD1, ARHGEF12, PER2, CFAP144P1, ZCCHC14, IKZF4, OTUD4, FOXJ2, ATOSA, LONRF2, PCDHB4, SEC24B, SIK3, ZNF462, EP300, HLF, YLPM1, AFF1, NCOA1, MFSD6, BCOR, MASP2, NAV1, UBQLN2,
PBOV1, CACNB2, HIVEP2, GATAD2B, PER3, WDFY3, PPP4R4, ZFP3, MAP1B, TANC2, GRIK2, SMG7, PDZD8, STXBP1, KLF7, ENAM, ZBTB21, LRRTM2, SEMA6D, DCAF10, PBX3, UBE2D3, RGS7, SETBP1, KIF5A,
APC, CCSER2, NCOA6, PRLR, FRS2, PSMD8P1, PCDHB16, HIVEP1, LRRC4, POM121C, GPATCH8, RYBP, KCNAB1, AFF4, RP11-573M3.3, PDK3, MAP3K2, PCLO, OCLM, HADHAP1, UBR3, MTND4P14, SEPTIN3, FOXN3, ZNF800,
RAPH1, TMEM178B, PP2D1, FOXJ3, USF3, MTND1P11, RBBP6, SLC23A2, LHFPL7, PDS5B, ANKRD17, GPRIN3, SYN1, JMJD1C, SOS1, SPRED3, BMPR2, MTATP6P11, SLC24A5, VAMP2, FCF1P4, FOXO1, PCM1, MAP2, RP11-289A15.1,
CALM2P2, PGR, NYAP2, DSCAM, FBXO25, RICTOR, BPNT2, EPB41L3, CPEB4, ODAD4, UTP3, RP3-403A15.5, SLC25A44, GPR135, FHIP2A, GNAI1, SESTD1, ZNF746, MTND5P26, HIPK1, HELZ, TPM3P1, KMT2C, BSN, PRR14L,
NFASC, SETD2, GPATCH2L, DNAJC19P5, ST18, GLI3, RAB11FIP2, SCMH1, DENND4A, ZNF655, UBE2J1, RP11-571F15.2, ZFP28, GGA2, KLF11, RP3-425C14.6, RFKP1, RAB7A, MTND5P2, USP30, NR3C2, TNKS, TIGIT, AGFG1, NUTM2HP,
MTND5P14, KSR2, RPL12P20, TJP1, PRPS1P2, RP11-713H12.2, MBNL2, IQCN, SOX5, ARID5B, MTND2P2, CTD-2325K12.1, CTA-276O3.4, ATG2B, RGPD6, CYB5D1, ASH1L, SYNJ1, BACH2, HNRNPA3P11, AMPD3, PTP4A1P7, ZSCAN12P1, GRIA3, RP11-640N20.5,
SOWAHA, KIF1B, TSHZ1, RHOQ, HMGB3P7, RNF111, DYNLT3P1, TNRC6B, MLLT10, ENPP2, SULT4A1, AAK1, MAML3, NPAS3, RNF38, ZNF318, ZDHHC14, RAB22A, DAO, MTND4LP16, SCAF4, MARK1, AKAP11, RAB3B, RAB36,
KIAA0319, PCDHGB3, RP11-359I18.1, USP2, NUP214, TDRD6, ATMIN, NPM1P30, MUC13, LMO2, SCN8A, SLC10A5, MARF1, PCDHB6, AKAP6, ZXDB, ARFGEF3, DDX3P1, CAMK2N2, CACNA1D, MTMR3, CDK5R2, CACNA1C, MTCYBP32, PLEKHA1,
SPEN, RP11-505K9.4, DIP2C-AS1, KCNJ6, SH3BP5, RP11-316K19.3, QRSL1P3, VSTM2A, FEM1C, PIAS1, CACNA1A, ARCN1, RFX7, PCDHGA7, RP4-730D4.1, REV3L, SCN3B, FBXO30, PHYHIPL, HYDIN2, ZNF571, MAPK6P3, ST7, MTRNR2L12, RP5-926E3.1,
PHF21A, ZMIZ1, AIG1P1, MAP4K5, AC002400.1, MTCYBP3, RSL24D1P8, MTCO3P2, HIPK2, OLA1P1, PAICSP1, AC005588.2, CTD-2010I16.1, ST8SIA3, RORA, LCOR, GNAO1, SHISA7, RLIMP1, UHRF2P1, RAB27A, GAB2, RP11-382B18.5, KAT6A, CTTNBP2
